# ORC1 (origin recognition complex subunit 1)

Organism: Homo sapiens
Source: ChIP-Atlas target genes
Method: ChIP-seq peaks within 1 kb of the transcription start site, averaged over public experiments; at most 1,000 genes are listed

Genes ranked by mean peak score (430):
STK17A SYPL1 SLC35E2B IGSF8 SLC35E2A SETD5 IQCH AAGAB RAB22A PPIB ARAF MYO9B HAUS8 GPR137 BAD PRDX2 DOT1L POR MRPS24 POLG PIM1 CNOT6 UBA1 RPL35 ARPC5L
PARK7 GNB2 RAD51AP2 SNAP29 PI4KA ANKRD13A UIMC1 ATG101 AKIRIN1 FRAT2 BRAT1 UBE2A PDXDC1 TAF15 WASL ZNF335 MADD GPR108 MLST8 FAM20B ULK4 ATP6V0C CFAP410 TXNIP MBLAC1
NDST2 DNMT1 PRKDC MCM4 PANK4 DPP9 PTOV1 PRKCI PRCP DDIAS SESN1 LRRC61 ACTR3C FRAT1 HHIPL1 CCDC85C UQCRC2 SYVN1 PNN DOHH TACC1 OXR1 PIF1 H2BC21 H2AC20
CENPN PRDM10 ATG16L2 UCHL3 COMMD6 CENPE RHBDD3 EWSR1 YY1AP1 MAOA DAP3 DUT SMC3 MYL12A BZW2 ANKMY2 B4GALT7 HYAL2 ERN1 PYGO2 LOC101928120 ATG9A ANKZF1 UQCRH LRRC41
STRBP TIGD5 EEF1D FAM53C CDC25C TADA3 PKNOX1 PAXIP1 ARPC4-TTLL3 ARPC4 MTRNR2L2 EPHB2 BCL6 AK7 PFDN4 MTRNR2L8 MAP3K1 MTCH1 ZNF219 UROS BCCIP PMVK CCT5 ATPSCKMT RAB28
LUC7L2 FMC1-LUC7L2 FMC1 FAM156A RMND5B PHRF1 NUDT3 KCTD2 ATP5PD ZFAND3 FAM43A CHMP3 CDCA7L GIPC1 FLCN TCEA2 RNASEK FANCI ASH1L ASAH1 RPN2 MROH8 ALDH18A1 PRR3 GNL1
RPL19 HDAC2 DISP3 FAM227B DTWD1 TSPAN4 POLR2L PIP4K2B ZNF784 NOCT DIAPH1 DGAT2 RGPD2 RGPD1 CDK16 TCP11L2 FGFR3 RAD54L2 MIA2 PLEKHG5 ANKRD12 MRPL21 IGHMBP2 CDIPT STX16
PIK3R3 ALDH4A1 ST3GAL2 UQCRQ RPL22 GDF9 FBXO33 PTP4A2 FOS DBP MGRN1 SNX8 RAVER1 LIN54 UFSP2 FUS PTDSS1 MTERF3 EIF3B LSR GNAS BRD3OS TTLL7 KIAA0930 IFT52
CDON ATF7-NPFF ATF7 RPS7 PHLDB2 TST MPST TRAPPC3 MAP7D1 DERL1 WRAP53 TP53 C21orf91 SEPTIN9 PPP1R13L POLR1G TARDBP RNF103-CHMP3 RMND5A UCKL1 NXN OGA MAT2A BBLN UBP1
PRRT1 PPT2 H2BC18 TIMM17B PQBP1 PDIK1L MRPS11 MRPL46 DNAAF3 C17orf75 CDV3 STK35 DRG2 NOL8 CENPP KCNAB2 PRXL2B HNRNPA2B1 CBX3 SMARCAL1 XPO7 SUMO3 NUB1 SRI ASMTL
ZNF300 NR6A1 DAGLA NDUFC2-KCTD14 NDUFC2 EED NOXA1 MEIS1 FKBP3 DUS1L MIA3 CD164 FAM227A CBY1 LYRM1 FSIP1 DCUN1D3 SMC1A RIBC1 CEP63 ANAPC13 BOD1 TMEM260 NDUFS7 SNAP47
JMJD4 INPP5A DMAP1 WASF1 MYL12B CDC40 PPRC1 NHS FAM110A TCFL5 SEPTIN7 DNAJC24 DCDC1 PPP5D1P CALM3 NDUFB1 CPSF2 VEZF1 FARP2 TATDN3 NSL1 FOXJ3 LRRC3 NTAQ1 FGFR4
WDR24 PRR19 PPFIA3 PAFAH1B3 MRTFA CEP131 C19orf73 ISG20 HIBADH UBE2B CDKL3 NT5DC3 GALNT10 GRIPAP1 HIP1 GALK2 COPS2 BCL9 COMMD2 SIGMAR1 MRPL16 MOCS3 DPM1 CYTH2 SH3GLB2
UTP18 TMEM52 MBTD1 HEBP1 FRMD6 TPBG MRPL44 DCAF10 SS18 NUF2 FBH1 ANKRD16 RBBP6 FNDC11 SYS1 PLXNA3 EDC4 SLC39A10 SLC24A1 SEC61A1 PRPF40A INTS14 ARL6IP6 PEX39 BBS1
ZBTB24 BANP STEEP1 ATP8A1 DICER1 TC2N FCHSD2 GPAT4 TRIP4 NDUFA12 FZD9 USP15 SP1 PSIP1 FBXL12 SLC39A13 PRCC MAF1 NPC2 ISCA2 HSPH1 CASP3 DPY19L4 LRPPRC TUBGCP3
SIRT4 LCORL MRPL40 HIRA FOSL1 VPS37A LSG1 CNOT7 GTF2H2C_2 GTF2H2C CA5B TOR1AIP1 TBC1D17 FBXO31 AKT1S1 SOD2 RAB43 SPATC1L MTMR14 CSTB STK32C SP2 SLC41A3 RMDN3 FBXL14
TMEM47 SELENOH GPT2 EEF2KMT RALY RUSC2 AKT2 RTKN2 RITA1 DDX54 SS18L1 PSMA7 CHMP1B CDT1 WDPCP MDH1 PTCD2 MRPS27 TTYH3 BZW1 SCAF1 FEM1A SLBP LOC102724594 U2AF1
TMEM219 SLX9 MRPL55 CARM1 PLCB3
